Organism: Homo sapiens
Source: Rat Genome Database disease ontology annotations
Evidence codes: EXP inferred from experiment; IAGP association of genotype and phenotype

Genes annotated directly (1):
- CHRNG (cholinergic receptor nicotinic gamma subunit): EXP from CTD PMID:16826520; IAGP from OMIM; IAGP from ClinVar PMID:16199547; 4 more

Further genes annotated to more specific terms (3):
- CHRND (cholinergic receptor nicotinic delta subunit)
- CHRNA1 (cholinergic receptor nicotinic alpha 1 subunit)
- MYH3 (myosin heavy chain 3)

Disease: contractures, pterygia, and spondylocarpotarsal fusion syndrome
A syndrome that is characterized by permanently bent fingers, short stature, rocker-bottom or club feet, joints that are bent in a fixed position, union or webbing of the skin between the fingers, and/or webbing of the neck, inside bend of the elbows, back of the knees and armpits.
Identifier: DOID:0080110
Synonyms: Contractures, Pterygia, and Spondylocarpotarsal Fusion Syndromes; Escobar syndrome; EVMPS; familial pterygium syndrome; multiple pterygium syndrome; multiple pterygium syndrome, Escobar type
Parent terms: is a dysostosis; is a syndrome; is a malignant hyperthermia; is a Skin Abnormalities; is a Contracture; is a Multiple Abnormalities
Child terms with annotated genes: contractures, pterygia, and spondylocarpotarsal fusion syndrome 1A (1); contractures, pterygia, and spondylocarpotarsal fusion syndrome 1B (2); Multiple Pterygium Syndrome, Lethal Type (3)
